Lymphoma_Sandeep06_217genes
Homo sapiens, GeneSigDB

Supplementary Table 1 Genes that Distinguish Burkitt Lymphoma from Diffuse Large B-Cell

Tissue: Lymphoma
Study organism: Human
Platform: affy_U133Plus2
Source paper: PMID 16760443, SuppTable21

Genes (156):
BUB1B, CCNB2, UBE2S, NUP205, TCF3, RFC3, CXCR3, STRBP, BCL2A1, NSD2, SFPQ, UCK2, TNFAIP3, TICAM2, CCND1, ID3, NEXN, CD44, NUDT6, LIMD1, ITGB2, SSBP2, MYC, MIF, SRPK1,
GGT1, GALNT18, VRK1, GNG8, CDK4, TERT, PIM1, BYSL, MAZ, GNA13, STAT3, TLR1, GLO1, DLEU1, MAP3K8, YTHDF1, CYB5R2, SMARCA4, SAMSN1, LTBP1, RANBP1, BMP7, TRAF1, HTR1D, CD58,
HMGB1, MAPKAPK5, CTSH, CDC6, SLAMF1, NUP62, JAK2, MAP3K4, TRMT10C, CASP8, LRPPRC, MME, HDGF, STX19, IL10RA, FNBP1, PPP1R14B, MRPL47, LSM3, MSH6, DEPDC1, NEK1, SLC35E3, PTGIR, TRIP13,
TRABD, ATXN1, VPREB3, VMP1, MPHOSPH9, TLR2, HLA-F, MYBL1, HLA-E, JAK3, TOP1, SULT1A2, TNFSF10, HCK, AHR, CD83, SLA, ITPR3, PNN, RALBP1, DTX4, RIN2, LY75, TCL1A, BATF,
HLA-G, OXCT1, CHD9, IRAK2, RFC4, LMO2, CDC25B, RASGRF1, POLE3, ALOX5, KYNU, EBI3, IL16, FSHB, NOTCH3, DOCK10, OR4A15, BACH2, CBX2, PTTG1, TNFRSF1B, EIF2AK3, TTK, ARPC1B, CFLAR,
PTPN1, SNRPA1, RAB29, ICAM1, ZSWIM8, AHNAK, HIP1R, GMNN, CSTF3, DUT, DHFR, ENTPD1, GRSF1, CCL17, GGT2P, MRPS2, AUTS2, NOLC1, IL2RG, IL6R, MATR3, MRPL23, GTF3A, DDT, NREP,
IL18, TBL2, ADTRP, RUBCNL, SNX11, CDC7
